Organism: Canis lupus familiaris
Source: Gene Ontology annotations
Aspect: biological process
Evidence codes: IEA electronic annotation

Genes annotated directly (1):
- OTOP1 (otopetrin 1): involved in, IEA

GO term: swimming behavior
The response to external or internal stimuli that results in the locomotory process of swimming. Swimming is the self-propelled movement of an organism through the water.
Identifier: GO:0036269
Synonyms: swimming behaviour
Parent terms: is a locomotory behavior
